protein phosphatase regulator activity
Homo sapiens, Harmonizome dataset GO Molecular Function Annotations 2025

Modulates the activity of a protein phosphatase, an enzyme which catalyzes of the removal of a phosphate group from a protein substrate molecule. (Gene Ontology, GO_0019888)

Link: http://amigo.geneontology.org/amigo/term/GO:0019888
Set type: molecular function
Association: gene-molecular function associations from curated gene annotations
Measurement: association by literature curation

Genes (76):
AMBRA1, ANKLE2, ARPP19, B3GAT3, BOD1, CABIN1, CALM1, CALM2, CALM3, CDCA2, CIP2A, CNEP1R1, CRY2, DMPK, EIF2AK2, ENSA, GNA12, HSP90AB1, HSP90B1, IGBP1, IGFBP2, LGALS3, LMTK2, MGAT5, PABIR1,
PHACTR4, PPME1, PPP1R11, PPP1R12A, PPP1R12B, PPP1R12C, PPP1R15A, PPP1R15B, PPP1R16A, PPP1R16B, PPP1R1B, PPP1R2, PPP1R2B, PPP1R2C, PPP1R7, PPP1R9B, PPP2R1A, PPP2R1B, PPP2R2A, PPP2R2B, PPP2R2C, PPP2R2D, PPP2R3A, PPP2R3B, PPP2R5A,
PPP2R5B, PPP2R5C, PPP2R5D, PPP2R5E, PPP3R1, PPP3R2, PPP4R1, PPP4R2, PPP4R3A, PPP4R3B, PPP4R3C, PPP4R4, PPP6R1, PPP6R2, PPP6R3, PTN, PTPRA, RCAN1, RCAN2, RCAN3, RNF7, SET, SHOC2, SIRPA, TIPRL,
YWHAB
